Compound: MORIN
Species: Homo sapiens
Database: Probes & Drugs

Targets (78):
- ABCG2 (ATP binding cassette subfamily G member 2 (JR blood group)): cellular pActivity 4.49
- ACP1 (acid phosphatase 1): biochemical pActivity 5.0
- ADORA1 (adenosine A1 receptor): antagonist; biochemical pActivity 4.86
- ADORA2A (adenosine A2a receptor): biochemical pActivity 4.76
- ADORA2B (adenosine A2b receptor): biochemical pActivity 4.76
- ADORA3 (adenosine A3 receptor): cellular pActivity 4.47
- ALKBH5 (alkB homolog 5, RNA demethylase): biochemical pActivity 5.15
- ALOX15 (arachidonate 15-lipoxygenase): biochemical pActivity 4.8
- APEX1 (apurinic/apyrimidinic endodeoxyribonuclease 1): biochemical pActivity 5.3
- APP (amyloid beta precursor protein): biochemical pActivity 5.07
- AURKB (aurora kinase B): biochemical pActivity 5.33
- BACE1 (beta-secretase 1): biochemical pActivity 4.66; cellular pActivity 4.91
- BLM (BLM RecQ like helicase): biochemical pActivity 4.7
- CA1 (carbonic anhydrase 1): biochemical pActivity 4.89
- CA2 (carbonic anhydrase 2): biochemical pActivity 5.36
- CA3 (carbonic anhydrase 3): biochemical pActivity 4.67
- CA4 (carbonic anhydrase 4): biochemical pActivity 4.8
- CASP1 (caspase 1): biochemical pActivity 4.4
- CASP7 (caspase 7): biochemical pActivity 4.8
- CHRM1 (cholinergic receptor muscarinic 1): biochemical pActivity 7.7
- CSNK2A1 (casein kinase 2 alpha 1): biochemical pActivity 5.0
- CSNK2A2 (casein kinase 2 alpha 2): biochemical pActivity 5.0
- CSNK2A3 (casein kinase 2 alpha 3): biochemical pActivity 5.0
- CSNK2B (casein kinase 2 beta): biochemical pActivity 5.0
- CYP2C9 (cytochrome P450 family 2 subfamily C member 9): biochemical pActivity 5.0
- CYP3A4 (cytochrome P450 family 3 subfamily A member 4): biochemical pActivity 4.5
- DAPK1 (death associated protein kinase 1): biochemical pActivity 5.38
- DPP3 (dipeptidyl peptidase 3): biochemical pActivity 4.07
- E6: biochemical pActivity 5.4
- ESR2 (estrogen receptor 2): inhibitor
- FABI: biochemical pActivity 5.3
- FABZ: biochemical pActivity 5.1
- FASN (fatty acid synthase): inhibitor
- FTO (FTO alpha-ketoglutarate dependent dioxygenase): biochemical pActivity 5.22
- GAA (alpha glucosidase): biochemical pActivity 5.5
- GLO1 (glyoxalase I): biochemical pActivity 4.52
- GPR35 (G protein-coupled receptor 35): cellular pActivity 5.8
- GROL: biochemical pActivity 5.18
- GROS: biochemical pActivity 5.18
- HDAC6 (histone deacetylase 6): biochemical pActivity 5.79
- HPGD (15-hydroxyprostaglandin dehydrogenase): biochemical pActivity 4.47
- HSD17B10 (hydroxysteroid 17-beta dehydrogenase 10): biochemical pActivity 4.95
- HSD17B8 (hydroxysteroid 17-beta dehydrogenase 8): biochemical pActivity 5.64
- HSPD1 (heat shock protein family D (Hsp60) member 1): biochemical pActivity 4.96
- HSPE1 (heat shock protein family E (Hsp10) member 1): biochemical pActivity 4.96
- IAPP (islet amyloid polypeptide): biochemical pActivity 5.11
- KDM4E (lysine demethylase 4E): biochemical pActivity 4.5
- KMT2A (lysine methyltransferase 2A): biochemical pActivity 4.68
- MAPK10 (mitogen-activated protein kinase 10): biochemical pActivity 4.57
- MAPK14 (mitogen-activated protein kinase 14): biochemical pActivity 4.94
- MAPT (microtubule associated protein tau): biochemical pActivity 4.88
- MCL1 (MCL1 apoptosis regulator, BCL2 family member): inhibitor; biochemical pActivity 5.53
- MEN1 (menin 1): biochemical pActivity 4.68
- MIF (macrophage migration inhibitory factor): biochemical pActivity 5.0
- MMP1 (matrix metallopeptidase 1): biochemical pActivity 5.31
- MPG (N-methylpurine DNA glycosylase): biochemical pActivity 5.58; cellular pActivity 4.0
- NFKB1 (nuclear factor kappa B subunit 1): biochemical pActivity 5.0
- NFO: biochemical pActivity 5.45
- PHKA2 (phosphorylase kinase regulatory subunit alpha 2): biochemical pActivity 4.7
- PIM1 (Pim-1 proto-oncogene, serine/threonine kinase): biochemical pActivity 5.57
- PLK1 (polo like kinase 1): biochemical pActivity 4.9
- POLB (DNA polymerase beta): biochemical pActivity 5.8
- PTPN1 (protein tyrosine phosphatase non-receptor type 1): biochemical pActivity 7.82
- PTPN2 (protein tyrosine phosphatase non-receptor type 2): biochemical pActivity 7.72
- PTPRS (protein tyrosine phosphatase receptor type S): biochemical pActivity 5.37
- RECQL (RecQ like helicase): biochemical pActivity 4.68
- SETD7 (SET domain containing 7, histone lysine methyltransferase): cellular pActivity 5.22
- SLC16A1 (solute carrier family 16 member 1): biochemical pActivity 5.21
- SLC22A12 (solute carrier family 22 member 12): inhibitor; biochemical pActivity 5.7; cellular pActivity 5.47
- SRTA: biochemical pActivity 4.43; cellular pActivity 4.43
- SYK (spleen associated tyrosine kinase): biochemical pActivity 4.55
- TDP1 (tyrosyl-DNA phosphodiesterase 1): biochemical pActivity 6.7
- THPO (thrombopoietin): biochemical pActivity 5.5
- THRB (thyroid hormone receptor beta): biochemical pActivity 4.05
- TST (thiosulfate sulfurtransferase): biochemical pActivity 4.24
- USP2 (ubiquitin specific peptidase 2): biochemical pActivity 4.73
- XDH (xanthine dehydrogenase): biochemical pActivity 4.8
- YES1 (YES proto-oncogene 1, Src family tyrosine kinase): biochemical pActivity 5.1
